# SMIM11A

Organism: Homo sapiens
Source: miEAA, miRTarBase mature

microRNAs (3):
- hsa-miR-888-5p
- hsa-miR-5092
- hsa-miR-6777-3p
